Organism: Gallus gallus
Source: miRDB v6.0
Method: targets predicted by MirTarget, scored from 50 to 100; a score above 80 is most likely real

Predicted targets, score 80 to 90 (35):
ABRAXAS1, ABRAXAS2, ADAMTS6, ARHGEF38, C16orf62, CDS1, CPEB3, CSNK1G1, GORASP1, GPR6, GRID1, HOMER1, HS3ST1, KCNA1, KCNJ8, LOC100858647, LRRTM1, MAP3K8, MEF2A, MGEA5, MTMR4, MYH10, NFIB, QRICH1, R3HDM1,
RAB5C, RGS7, SHROOM3, SLC35F5, SLC6A12, SWSAP1, TAF5L, TMEM128, XK, ZFAT

Predicted targets, score 90 to 100 (11):
- ANKRD44 (ankyrin repeat domain 44)
- CNOT6L (CCR4-NOT transcription complex subunit 6 like)
- H2AC34 (H2A clustered histone 34)
- MAT2B (methionine adenosyltransferase 2B)
- MIER3 (MIER family member 3)
- NISCH (nischarin)
- NPAS3 (neuronal PAS domain protein 3)
- PPP2R2A (protein phosphatase 2 regulatory subunit Balpha)
- PRDX1 (peroxiredoxin 1)
- SLC6A14 (solute carrier family 6 member 14)
- YME1L1 (YME1 like 1 ATPase)

Transcript models since retired from RefSeq, score 80 or more (28):
- XM_015280082
- XM_419890
- XM_003642995
- XM_015289907
- XM_015278277
- XM_015280081
- XM_421853
- XM_015277581
- XM_015284909
- XM_004942982
- XM_015286905
- XM_015280079
- XM_015283946
- XM_015289938
- XM_004941167
- XM_015292751
- XM_015289911
- XM_015280077
- XM_015295126
- XM_015295127
- XM_015280412
- XM_015281502
- XM_004941208
- XM_001233980
- XM_422137
- XM_004943587
- XM_015278437
- XM_015276619

microRNA: gga-miR-1640
